Bile duct cell, Liver
Homo sapiens, CellMarker 2.0

Papers: Expression of neural cell adhesion molecule in human liver development and in congenital and acquired liver diseases. Histochemistry and cell biology 2001 (PMID 11685552)
Tissue: Liver
Condition: normal

Marker genes (2):
- Cytokeratin-7: experiment (PMID 11685552)
- Cytokeratin-19: experiment (PMID 11685552)
